negative regulation of adenylate cyclase-activating adrenergic receptor signaling pathway involved in heart process (GO:0140199)
Rattus norvegicus, miEAA, GO Annotations mature

microRNAs (1):
rno-miR-133a-3p
